Relations of Homo sapiens RORC in curated interaction databases, through Pathway Commons

RORC interacts with ANKHD1 (IntAct/BioGRID) [PMID 28514442, 33961781]; BHLHE40 (IntAct) [PMID 23555304]; BHLHE41 (BioGRID) [PMID 23555304]; BMAL1 (BioGRID) [PMID 23555304]; BMAL2 (IntAct/BioGRID) [PMID 23555304]; CHD4 (HPRD) [PMID 15144897]; CIPC (BioGRID) [PMID 23555304]; CLOCK (BioGRID) [PMID 23555304]; CREBBP (IntAct) [PMID 20203100]; CSNK1E (BioGRID) [PMID 23555304]; CTSA (IntAct/BioGRID) [PMID 28514442]; CUL4B (BioGRID) [PMID 30992047]; DDX5 (DIP) [PMID 26675721]; DELEC1 (BioGRID) [PMID 23555304]; EIF4EBP1 (HPRD) [PMID 10405182]; EP300 (BioGRID) [PMID 26549310]; EVI2A (IntAct/BioGRID) [PMID 21988832]; FBXL15 (IntAct/BioGRID) [PMID 23555304]; FOXP3 (IntAct/DIP) [PMID 18368049]; GLB1 (IntAct/BioGRID) [PMID 28514442, 33961781]; HDAC1 (BioGRID) [PMID 26549310]; HNF4A (BIND) [PMID 14988562]; IL17A (IntAct) [PMID 33179750]; IL17F (IntAct) [PMID 33179750]; IL25 (IntAct) [PMID 33179750].
RORC interacts with IL26 (IntAct) [PMID 33179750]; JUN (IntAct) [PMID 25609649]; KIF14 (BioGRID) [PMID 31586073]; NCOA1 (BIND/IntAct) [PMID 15604093, 20203100]; NCOA2 (IntAct) [PMID 20203100]; NCOA3 (BioGRID) [PMID 34135062]; NCOA6 (BIND/BioGRID/HPRD) [PMID 15604093]; NPAS2 (IntAct/BioGRID) [PMID 23555304]; NR1D2 (IntAct/BioGRID) [PMID 23555304]; PER2 (BioGRID) [PMID 23555304]; PPARGC1A (IntAct) [PMID 20203100]; PPP1CA (IntAct/BioGRID) [PMID 23555304]; PPP1CB (IntAct/BioGRID) [PMID 23555304]; PPP1CC (IntAct/BioGRID) [PMID 23555304]; PPP2CA (IntAct/BioGRID) [PMID 23555304]; PPP2R1A (IntAct/BioGRID) [PMID 23555304]; PPP2R1B (IntAct/BioGRID) [PMID 23555304]; PPP2R5D (IntAct/BioGRID) [PMID 23555304]; PPP2R5E (IntAct/BioGRID) [PMID 23555304]; PSMC5 (BIND/IntAct/BioGRID) [PMID 15604093, 32296183]; RORB (IntAct/BioGRID) [PMID 23555304]; SCGB1D2 (IntAct/BioGRID) [PMID 28514442]; SRC (BioGRID) [PMID 27430721]; TP53 (IntAct/BioGRID) [PMID 28514442]; TRAF5 (BioGRID) [PMID 26453305].
RORC interacts with USP15 (BioGRID) [PMID 27430721]; USP19 (BioGRID) [PMID 34135062]; USP4 (BioGRID) [PMID 25821221].